Organism: Arabidopsis thaliana
Source: Gene Ontology annotations
Aspect: biological process
Evidence codes: IMP mutant phenotype

Genes annotated directly (1):
- CR88 (Chaperone protein htpG family protein): acts upstream of or within, IMP PMID:9014362

GO term: response to chlorate
Any process that results in a change in state or activity of a cell or an organism (in terms of movement, secretion, enzyme production, gene expression, etc.) as a result of a chlorate stimulus.
Identifier: GO:0010157
Parent terms: is a response to oxygen-containing compound
